Gene list: Abdominal Pain
Species: Homo sapiens
Database: Harmonizome dataset HuGE Navigator Gene-Phenotype Associations
Description: An unpleasant sensation characterized by physical discomfort (such as pricking, throbbing, or aching) and perceived to originate in the abdomen. (Human Phenotype Ontology, HP_0002027)
Set type: phenotype
Association: gene-phenotype associations by automated GWAS curation
Measurement: genetic association by text-mining

Genes (10):
- MEFV (MEFV innate immunity regulator, pyrin)
- SCN10A (sodium voltage-gated channel alpha subunit 10)
- TRPV1 (transient receptor potential cation channel subfamily V member 1)
- HTR2A (5-hydroxytryptamine receptor 2A)
- TNFRSF1A (TNF receptor superfamily member 1A)
- GNB3 (G protein subunit beta 3)
- PTGS1 (prostaglandin-endoperoxide synthase 1)
- LCT (lactase)
- CNR1 (cannabinoid receptor 1)
- HMBS (hydroxymethylbilane synthase)
